NCOR1
Homo sapiens, Enrichr library Enrichr Submissions TF-Gene Coocurrence

Set type: genes that most often occur with a transcription factor in gene lists submitted by users
Resource: http://amp.pharm.mssm.edu/Enrichr

Genes (299):
ABL1, ACIN1, ACTB, ACTG1, AFDN, AFF4, AHNAK, AKAP13, AKAP9, AKT1, ALDOA, ANK3, ANKRD11, ANKRD17, APC, APP, ARHGAP21, ARHGEF12, ARID1A, ARID1B, ARID2, ASH1L, ATF7IP, ATM, ATP2A2,
ATP2B1, ATRX, ATXN2, AURKB, BAZ1B, BAZ2A, BAZ2B, BCLAF1, BHLHE40, BIRC6, BPTF, BRCA1, BRD4, BRWD1, CALR, CANX, CAPRIN1, CBX5, CDKN1A, CHD1, CHD2, CHD3, CHD4, CHD6, CHD8,
CHD9, CLTC, CNOT1, COLEC11, CREB1, CREBBP, CSDE1, CTCF, CTDSP2, CTNNA1, CTNNB1, CTNND1, CUL1, CUL3, CUX1, DDR2, DDX17, DDX3X, DDX5, DST, DYNC1H1, EEF1A1, EEF2, EGFR, EGR1,
EIF3A, EIF4A2, EIF4B, EIF4G1, EIF4G2, EIF4G3, EP300, EP400, EPRS1, ERBIN, EWSR1, FAT1, FLNA, FLNB, FN1, FOS, FOXO3, FOXP1, FRYL, FUBP1, GAPDH, GIGYF2, GNAS, GNB1, GOLGA4,
GPI, GSK3B, GTF2I, HDAC1, HDAC2, HECTD1, HERC1, HERC2, HHAT, HIF1A, HIPK2, HNRNPA2B1, HNRNPC, HNRNPD, HNRNPH1, HNRNPK, HNRNPM, HNRNPU, HOOK1, HOOK2, HP1BP3, HSP90AA1, HSP90AB1, HSP90B1, HSPA4,
HSPA5, HSPA8, HSPD1, HUWE1, IGF1R, IQGAP1, JAK1, JMJD1C, JUN, JUND, KAT6A, KDM5B, KIF1B, KIF5B, KMT2A, KMT2C, KMT2E, KPNB1, KTN1, LARP1, LMNA, LPP, LRIG1, MACF1, MAP4,
MAP4K4, MAPK1, MAPK14, MATR3, MBNL1, MDM2, MED1, MED13, MED13L, MEF2A, MGA, MKI67, MPRIP, MRPS12, MRPS7, MYC, MYCBP2, MYH10, MYH9, NAP1L1, NCOA1, NCOA2, NCOA3, NCOA6, NCOR2,
NF1, NFAT5, NFIB, NIPBL, NKTR, NOTCH1, NPM1, NR2C2, NR3C1, NRIP1, NSD1, NUCKS1, NUCLEOLIN, NUMA1, OGT, PABPC1, PARP1, PBRM1, PCBP2, PCM1, PDE4DIP, PDPK1, PHF3, PICALM, PIK3R1,
PKM, PKN1, PLEC, POLR1G, POLR2A, PPP1CB, PPP1R12A, PRKAR1A, PRKCA, PRKCSH, PRKDC, PRPF8, PRRC2B, PRRC2C, PTEN, PUM1, PUM2, PXDN, RANBP2, RB1, RBM25, RBM39, RERE, RIF1, ROCK1,
ROCK2, RPLP0, RTN4, SCAF11, SERBP1, SETD2, SETD5, SF3B1, SFPQ, SIN3A, SMAD2, SMAD3, SMAD4, SMARCA2, SMARCA4, SMARCC1, SMARCC2, SMC3, SMG1, SON, SP1, SPAG9, SPEN, SPTAN1, SPTBN1,
SQSTM1, SRCAP, SRRM1, SRRM2, SRSF1, SRSF11, STAT1, STAT3, SVIL, SYNE1, TAOK1, TBL1XR1, TCF12, TCF4, TCF7L2, THRAP3, TJP1, TMPO, TNRC6B, TOP1, TOP2A, TOP2B, TP53, TPR, TRAF3,
TRIM28, TRIO, TRIP12, TRRAP, TUBB, UBAP2L, UBC, UBR4, UBR5, USP34, USP7, USP9X, UTRN, VIM, WDFY3, WNK1, YBX1, YWHAE, YWHAZ, ZFHX3, ZMYND11, ZMYND8, ZNF148, ZNF638
